Organism: Mus musculus
Source: Alliance of Genome Resources curated wild-type expression
Aspect: anatomical structure

Genes expressed here (2):
- Cdh2 (cadherin 2): (TS23, RNA in situ) PMID:21267068
- Rbm48 (RNA binding motif protein 48): (TS23, RNA in situ) PMID:21267068

Structure: C3 nucleus pulposus
Identifier: EMAPA:19423
Parent terms: is a nucleus pulposus; part of C3 intervertebral disc
